GOBP_REGULATION_OF_SYNAPSE_ASSEMBLY
Homo sapiens, MSigDB 2026.2.Hs, GO biological process

regulation of synapse assembly

Exact source: GO:0051963

Members (161):
S1PR2, SRGAP2, RHOG, SYNDIG1, NTN1, CYFIP2, VSTM5, SLC12A5, GPRASP3, LIN7C, RAC3, WNT3A, EPHB1, SLIT1, SLITRK5, EEF2K, NUMBL, SEMA4D, UBE2M, ARHGAP4, OPCML, GRID2, IL1RAPL1, SLITRK1, MIR431,
LRRC4C, IGLON5, NLGN1, CLSTN1, LRFN3, ARHGAP32, THBS2, PRKCA, IL1RAPL2, NEGR1, LRFN4, SDC2, ROBO2, PPP1R9B, PDZD11, NECTIN1, CLSTN2, CUX2, RTN4, ADAM22, NTM, SETD5, APP, FARP1, ARHGAP33,
DKK1, TLR2, RAC1, CARMIL3, PDLIM5, WNT5A, LIN7A, PRICKLE2, SIGMAR1, CCDC141, PTPN13, RAP2A, SRGAP1, CDKL5, VPS35, DLG4, LIN7B, LRRTM2, SRGAP3, PUM2, RAB17, CRTAC1, SNCA, HTR4, NLGN3,
LHFPL4, CTNNB1, EPHB3, LGI1, OGT, EPHB2, NLGN4X, ABI3, ZDHHC8, SRGAP2B, NRXN1, MUSK, SLITRK6, ASIC2, IL1RAP, DOCK1, MARK1, EPHA7, NLGN2, NEDD8, LRRTM3, ASIC1, IQSEC2, MYCBP2, WNT7A,
SEMA4C, NTNG2, NCKIPSD, RTN4R, ARF6, ADAM23, SENP1, FZD1, MEF2C, AGRN, LZTS1, ARMCX5-GPRASP2, MAP1B, ADNP, OXT, DOCK4, EIF4G1, ICAM5, LRFN5, PTK2B, EFNA5, SEMA4A, CBLN1, LATS1, DOCK10,
PRICKLE1, CRMP1, SLITRK3, LSAMP, SRGAP2C, NEURL1, LRRC4B, GPC4, LRFN1, NECTIN3, CPEB3, CHRNB2, BDNF, CLSTN3, STAU2, UBE3B, CRIPT, FAM107A, NAE1, CHD4, LRP4, GNA13, PTPRS, IGSF11, TRIM47,
PTPN1, PTPRD, SLITRK4, DLG5, MDGA1, CASKIN1, ARHGEF15, GHRL, ST8SIA2, SRPX2, SLITRK2
